Transcription factor: AGL15 (AT5G13790) (part 1 of 2)
Species: Arabidopsis thaliana
Database: AGRIS AtRegNet

Confirmed direct targets, PMID 19767455 (11):
ABF3, AT5G61590, FLC, GA2OX2, GAI, GID1C, GRP2, PIL5, RAV1, RAV2, SVP

Confirmed direct targets, activated, PMID 15686521 (1):
AGL15

Confirmed direct targets, activated, PMID 19767455 (4):
FUS3, IAA30, LEC2, ABI3

Confirmed direct targets, repressed (1):
DTA2

Confirmed direct targets, repressed, PMID 15084721 (1):
- GA2OX6 (gibberellin 2-oxidase 6)

Confirmed direct targets, repressed, PMID 17999645 (3):
AGL18, CBF2, LEA7

Confirmed direct targets, repressed, PMID 19269998 (1):
GRP2B

Unconfirmed direct targets, PMID 19767455 (3763):
BGLU45, AT1G22560, MUTE, ATG3, AT1G51130, EXGT-A3, PHT4;2, IDD2, AT2G39360, AT3G05100, MEE59, ASG5, iqd21, ACT12, AT3G46770, AT3G53611, CEF, bZIP3, AT3G62860, AT5G55896, TRM3, ALDH2B4, AT4G36000, MYB59, TRM27,
GRF2, AT4G14900, AT1G07590, AT1G67855, SUE4, AT1G14330, AT4G16650, BETA-OHASE 1, AT1G05577, PHB3, SCL3, TPR3, GPRI1, AT5G49350, PERK11, AT1G67590, PYL6, AT4G19820, AT3G47570, NDR1, AT3G11760, AT1G29240, BLH1, TIC, VAMP725,
ERF6, AT1G16270, UBP14, AT5G58990, AT5G05100, PP2CA, ALPHA DOX2, AT5G11700, AT1G71710, ORP2A, AT5G60190, ERF38, AT4G14990, PP2A-3, ACHT4, OPR3, AT1G19340, AT5G36980, AT3G19970, ARF1A1C, LHB1B1, AT3G01360, MYB32, AT1G70000, ZIFL1,
AT4G16610, MAF3, AT1G13730, SPT, AT1G80020, AT1G53030, CYP71B7, NIK3, PDIL1-1, AT4G21730, BAP1, AT2G20320, AT1G55360, AT2G32450, AT4G27450, AT1G70620, URE, AT4G28100, AT1G77730, AT1G49140, ECT2, XTH33, AT5G50030, AT4G02480, AT1G17495,
ANN5, ATCAD4, SWI1, MYB12, AT1G03040, ABI5, HAT3, CPK21, AT5G59350, AT1G15090, AT3G52470, AT5G23330, TIF3H1, LYK3, AT4G02250, NIT1, PHV, AT5G06440, AT5G05430, AT4G29950, AT4G27810, CSTF64, GSTU9, AT1G63140, AT3G05545,
IMPA-2, HVA22D, CAD5, AT5G13340, RLP27, CYP98A3, ACD1-LIKE, DRIP2, RLP29, AT3G62710, AT1G25320, AT5G56220, CGLD27, ZFP3, AT1G01570, ATAF2, NUC-L1, PHB, PFI, AT1G66235, MKK4, AT5G50361, AT1G22330, AT5G20190, ATA20,
PMT6, CRF2, AT2G38820, AT1G12120, TRM22, AT4G30830, AT3G50390, CRF8, BAG1, FLA9, BIL4, AT2G21480, F8H, BSK2, AT1G15120, AT1G70780, ZAT, AT5G61100, SAP10, ET2, AT1G61667, Rap2.6L, ERF15, LUP5, CAP1,
AT1G23201, AT4G28080, MBR2, AT3G01270, LAC10, SULTR3;5, AT2G03290, AT5G60400, AT1G74120, STY46, PPH, SERK2, RIP2, CDKE;1, CYP86C1, AT1G35190, BGAL12, AT1G18390, AT2G16870, HMGA, AT5G64850, PUB26, AT5G20120, PAD3, CENP-C,
AT3G08670, AT1G25570, AT5G57970, ARL, AT1G77420, AT3G23880, AT3G06090, AT3G62620, AT2G48030, PMDH1, AT4G18280, AGL19, MEE57, AT5G01870, AT5G28888, XYP1, AT4G28790, AT1G32120, AT4G32785, GT72B1, AT2G21300, AT3G52460, AT2G42290, EIF4A-2, AT3G60150,
AT5G13360, Pol{lambda}, AT1G80250, AT5G67290, AT3G03150, AT2G03350, AT1G63010, EBF2, MAKR6, AT2G05915, CPN60B, FLDH, MYB64, CIA2, AT5G11425, AT5G39990, AT5G55610, TRM28, AT3G14240, AT4G18030, AT3G17950, AT1G80290, AGL8, AP2, PAPP2C,
AT1G26940, AT4G18205, AT4G13710, CYP707A1, TCP11, AT1G30690, HTB4, cpHsc70-1, ATCSLA09, AGL20, AT1G29540, PLA2A, NUDX25, AT5G19120, AT1G75800, AT1G76185, ERF12, UGT73B3, AT3G44950, AT2G23950, AT2G22420, FH8, TIP2, RIN4, FBH3,
IDD1, URO, TPR4, AT1G02350, AT1G21738, AT3G59940, MIPS3, AT1G05080, AT4G33945, AT2G28200, AT2G47844, CYP707A3, AT4G20250, STOP1, EMF1, AT4G23885, SRF3, AT1G23710, FLA15, TED4, AT1G25275, AT2G45670, AT4G29905, AT5G67460, AT1G76590,
AT3G62270, SLD1, AT4G17098, AT5G58520, EDA39, AT1G69840, THO7, AT4G03113, BT4, AT1G67750, AT5G67200, SDH1-1, CPK32, XBAT31, AT1G31030, AT4G01980, AT1G58110, IPT3, DEAR2, AT4G17450, AT5G14080, UBQ10, AT1G49870, AT4G08151, AT2G36950,
PDV1, SUR1, FH19, MYB108, AT1G16500, bZIP19, AT4G33150, AT5G38200, TRFL1, FRO6, RPL16A, RALFL34, AT4G28703, ATGP4, PLMT, FBP, AT1G27350, CPK15, AT2G21510, AT5G11900, AT5G64790, AT3G10030, AT4G34960, AT1G76880, AT2G29670,
AT1G32650, SDP6, AT5G10150, SNX2a, AT3G49950, AT2G25565, AT5G52850, AT3G11850, CBR, AT5G51560, AT3G20975, ATK3, IQD5, AT1G04430, AT1G04445, BAG7, AT2G31740, MSL5, TMO6, G4, AT4G34910, SARK, OFP16, AT4G06494, AT1G70480,
AT5G38600, AT3G32880, AT1G03520, AT1G20640, RS41, AT1G71970, TIP2;2, AT2G31810, AT4G32800, TAG1, AT3G60860, CXIP1, AT2G25430, AT3G50560, AT3G58610, SLD2, AT5G19510, SNRK2.3, FAD7, AT3G13190, SPL2, AT1G09590, HB-7, AT4G00200, AT5G54240,
AT1G79540, HY5, GSO1, VLN3, ERD15, AT1G68600, AT3G54680, bHLH104, AT5G17510, TRM20, RBP47C', AT1G17360, AT5G57720, AT2G43500, COR413-PM2, SK13, AT1G26270, FdC2, DUF7, TAPX, AT1G64610, AT3G24180, DPD1, AT5G45660, AT1G05136,
AT5G60160, LIG1, DIN10, TEL2, ACA8, AT1G12510, AT1G79010, ABF4, ACR8, AT1G26790, AT1G78620, LTL1, HIPP22, TTA2, XERO1, AT1G79420, AT1G30600, AT1G71080, ArRABA1h, CLASP, AT2G28140, AT1G74640, AT5G50090, AT3G22970, GUS3,
XTH24, AT2G46000, TIM23-2, ENODL15, AT1G36940, NST-K1, AT2G37020, AT5G50900, CAM9, AT1G80831, AT1G20770, AT5G07580, AT1G69580, DIN9, AT4G32340, BOP2, UNE12, AT5G40340, JAZ6, AT1G16670, PBRP, SLK2, AT3G57780, AT4G35110, PAP1,
AT1G07520, AT5G11470, AT3G25700, IMS2, AT1G18850, AT1G09480, AT5G09430, AT5G38520, AT2G46580, AT1G32700, AT1G01300, AT4G02100, AT1G78850, AT3G44450, AT1G25520, EPR1, AT1G44760, AT2G30000, AT5G57100, ARK3, AT1G64270, MYB14, ESE3, AT2G16668, AT2G19210,
AT3G03270, CYP79B3, WRKY53, AT5G58610, AT5G63130, ARF4, AT3G19100, COR413IM1, AT2G23690, CAT8, HAT1, AT5G47570, AT3G21100, WRKY11, AT2G36690, AT4G24780, AT1G03730, MOS6, AT4G23820, PAD4, NRPB1, GSO2, AT5G52530, AT1G19000, AT3G18330,
AT5G47380, FIB2, AT1G14345, AT3G44080, AT4G33940, HA2, AT1G14600, AT1G75890, AT5G23250, RAP2.4, SD2-5, EXO70H4, LHCB3, AT3G48060, AT5G65650, BME3, AT4G33310, AT3G02468, A/N-InvC, CSLA11, AT3G51360, GRX480, XTH7, AT5G57120, XXT4,
AT5G60570, SNOR77, ABI4, AT1G21140, RKD5, DFL2, AT1G11200, AGL16, CPD, ATBFRUCT1, AtCDC48B, AT4G31350, AT1G30190, SIP2, EXPB3, AT1G33700, PnsB4, AT4G19970, AT1G07650, AT1G23880, BEH4, AT5G63060, ROPGEF5, AT3G59660, AT1G05550,
MIOX1, HMGB4, ATDUF1, CLE17, EDA12, XTH28, AT1G29270, AT3G16510, AT1G14770, FER, BIP2, AT1G70949, ASPG1, ABCB26, AT5G25020, ASPGB1, SNAP30, AT5G35200, NAK, AT5G60270, LOG9, AT1G49740, AT2G22345, AT1G23040, PHT4;3,
GLX2-4, UBC14, AT2G43140, KNAT6, NAGS2, CHIP, CLE44, PBF1, AT5G59450, AT5G37270, AT1G48315, RING, CLE42, AT5G07675, SEC, SAUR15, AT1G12070, AT1G72416, AT4G14620, FOLK, PYR1, PIN7, PANK1, AT1G17350, FER1,
AT4G20860, AT3G50320, AT1G60900, FBW2, GA3OX2, AT5G59790, AT5G65920, AT3G05640, AT5G01210, LOX6, TON1A, MPK18, AT1G68500, PLDALPHA2, AT2G46600, AT3G27250, AT1G13460, AT1G01320, AT3G49668, AT4G11690, SEP2, BXL1, AT2G30600, ATARCA, AT4G11910,
AT3G49190, AT3G14860, AT1G75295, AT1G66480, LSU1, AT4G39270, AT3G44380, AT2G22905, ATMIN7, AT3G55240, LUT2, AT1G33785, AT1G36610, ASG4, DREB1A, NHL25, AT3G12930, ERF4, AT1G17860, AT5G35735, AT3G19540, OST1, AT3G51500, PRS3, UGT76E1,
AT4G19830, AT4G03435, AT5G21280, AT5G11140, AT1G79190, BSK7, AT4G19380, AT2G37440, CRF10, AT3G11590, GASA4, POM1, AT1G16080, AT4G36050, AT1G05860, AT4G40020, IQD28, ATHM2, BG_PPAP, AT1G10650, ACA10, AT1G27210, AT1G17310, AT5G12150, EDA8,
AT3G16010, AT2G45120, AT1G49450, TBL34, PCME, AT5G17980, AT3G05670, AGF2, CLPC1, AT5G08520, AT4G36970, AT1G18160, NAC3, ERL1, ERF5, AT3G02880, AT1G02360, HVA22G, AT2G35260, PGL1, MYB27, AT3G07350, AT2G47630, AT3G12130, CMPG1,
SBT1.3, AT1G32600, RGS1, BOP1, MUB4, HRB1, ATG12A, AT3G27390, AT2G35658, ZIP5, AP3, AT5G40190, AT2G24360, AT3G22968, PDX1L4, AT1G13880, GAE1, AT4G19140, SAMC1, STY17, AT1G18830, KUP6, FZR2, MYB13, FRUCT5,
AT3G61010, AT5G01880, AT2G17860, AT1G21000, AT3G14172, AT3G44820, AT4G27090, UNE10, GL3, CIPK19, TPX1, ACA7, AT5G60580, AT3G53830, SZF1, BHLH92, IP5PII, bHLH071, FLP1, FHY1, AT4G26540, NDB1, AT1G19010, AT4G01460, AT3G53190,
AT3G60075, AT4G01870, CYCB2;2, GDPD4, AT5G19257, AT1G62900, MFP1, ACA1, AT1G05785, BRG1, NF-YB4, AT1G15430, FMO, AGL31, BBX14, CHR24, AT1G64710, AT1G20580, FES1, LPAT4, MYB3, AT1G21010, EGY1, AT1G64140, LCR16,
AT1G04680, AT1G55270, PPI1, PSY1, AT1G77910, AT1G09176, CHAL, CSLA02, CRN, PHOT2, AT3G08636, AT4G00870, MYB90, AT4G24410, LTI78, AT3G56270, AT1G30290, NTMC2T5.2, AT3G14840, AT5G59600, AT5G08565, AT5G42825, AT1G03560, ERF-1, AT5G49100,
AT1G15860, AT5G66050, AT1G72640, NHX3, AT1G21326, ABCF1, AT5G11650, AT5G53930, AT2G42330, AT3G25060, XTH25, AT1G75490, PGGT-I, DBE1, AT5G19190, NET4B, AT5G19100, AT1G21320, AT1G28280, AT1G47330, AT5G05480, AT1G75810, AT4G31340, CYP71B6, HAM2,
AT1G23560, AT5G05250, AT5G56350, COL1, AT3G15115, AT2G20440, BAM5, SHN1, AT2G31215, AT2G46100, AT5G14011, AT3G07470, AT5G61412, CYP78A6, AT4G36520, UMAMIT31, AT5G11360, NF-YB5, AT4G08555, AT4G31980, AT1G07760, AT5G50190, AT5G60680, TBL37, MIR159b,
AT4G10500, AT1G47900, AT2G39270, AT3G30120, AtLEA4-1, AT1G72500, RALFL22, ATSIK, AT1G78830, AT3G10015, AT4G20880, PDLP2, GH9B5, AT4G16150, MYB116, AT1G05060, EXL4, PP2-B14, DER1, AT1G27050, iqd32, AT5G66631, AAE7, WOX1, NRT1.1,
AT4G35589, AT5G49130, AT4G21930, AT5G58787, AT1G76660, AT4G10660, scpl10, AT1G28610, AOP1, AT1G30390, ALN, AT1G12190, AGL44, AT1G29650, AT5G13600, AT1G22570, GAMMA-VPE, BAM7, AT1G17090, CBL3, UTR3, WOX13, HBP5, AT1G80440, AT1G79570,
AT3G06450, AT1G61890, AT1G15740, AT1G47740, AT1G72910, PHE1, AT5G24735, CDSP32, UFO, ADS2, AT1G05240, AT1G77160, ABCG21, NAS4, NTL9, WRKY33, AT1G04320, SMT2, BCA6, AT1G15490, AT3G17110, AT5G62730, AT2G40130, AT5G01790, NiaP,
AT5G10110, AT3G44160, ARAC5, AT1G15010, AT5G24870, AT1G72490, AT1G14340, AT3G61750, AT5G58480, ACLA-1, AT2G39130, AT5G34849, AT1G72270, AT4G13530, NFD3, WRKY51, AT1G22403, AT4G06535, AT2G37100, AT1G25360, EPC1, AT5G56880, UGT85A1, GAE4, SARD1,
AT1G56030, AT5G57130, SNX2b, IGPD, CA2, AT5G45350, LHCB4.3, AT2G18245, AT3G25240, STP1, ACO2, CCR1, IPT7, AT5G53150, AT2G30100, AT4G30970, MYB110, HAE, ZF14, AT1G21528, AT1G14020, RLP23, BGLU27, AT4G34400, AT1G78310,
AT3G15010, AT5G10200, AT1G37120, AT3G63210, WRKY57, CAT2, AT1G10690, ATG18C, AT4G36860, NUDT17, SWI3A, AT3G60070, AT4G25030, AT5G20165, ERD14, AT1G11240, PAB6, APK2A, AT4G24060, AT1G01150, SAMTL, AT5G57040, AT1G76670, AT5G05190, AT4G29930,
AT4G26120, AT5G51110, LOX3, ARF12, AT4G27657, AT1G07050, AT2G17880, AT4G22410, TRM21, RBOH F, AT5G11070, AT2G38180, POLD3, ER, bZIP44, AT3G17340, PLL4, DREB19, AT5G56260, CIPK17, ASE2, AT1G33709, CP1, GTE7, AT5G06060,
AT5G04880, PTAC2, AT1G31940, AT5G60170, AT1G02210, AT4G30010, AT1G21060, ABCI14, AT1G76520, AT3G15110, AT5G01215, AT3G59150, AT1G33110, AT1G63750, AT5G57340, AT2G37680, SUVH1, AT1G63950, PIF7, UGT71C3, AT2G42885, AT4G34480, AT1G61900, ARA-2, AT2G19582,
IAR3, ZAT6, AT1G78420, AT4G16660, AT1G62310, FDH, AT5G52540, INT1, AT5G40670, AT2G27090, AT1G64065, AT5G44080, A/N-InvD, AT3G24670, AT4G22990, AT1G64760, AT3G04860, WNK7, BBX28, APT1, KNAT4, AT3G57380, RABG1, BGLU16, CDF2,
AT3G04500, AT1G74440, AT4G28480, AT3G22121, GL2, AT5G16110, HVA22A, AT5G63120, AT1G75640, AT5G57670, AT5G13810, AT1G18470, ZFP7, AT1G26930, AT5G62150, ACR3, AT3G13000, AT4G25835, GA3OX1, TSD2, AT1G05410, AT1G25400, AT4G29680, AT5G49960, AT5G57210,
IKU2, AT2G34340, AT1G24640, AT1G14780, AT4G39040, CKL2, RPT2, AT1G03250, PK1, EMB3119, AHP2, GAT1_2.1, SOBIR1, C4H, MTACP-1, AT4G37950, SPPL2, TEM1, AT3G06035, DAR7, AT1G66260, AT5G18540, AT1G02670, AT1G75180, AT5G25920,
AT4G27340, AT1G76140, AT1G33230, TCP3, AT1G68820, KUF1, AT1G26773, AT5G25440, AT1G34200, AT4G12735, ARP8, ALDH2C4, AT4G10955, AT3G24760, AT5G61560, SAP, AT4G16040, AT1G53290, MSL3, AT4G13360, LBD4, ASL15, TTL4, AT3G18050, AT3G14067,
AT5G25200, AT5G14970, AT1G80780, ELIP1, AT3G50610, AT5G51260, PARC6, CYP706A4, SPDS3, AT4G37100, SAMDC, AT2G40270, PBP1, PCS1, AT1G29140, AT3G19680, AT5G17233, KNAT2, AT1G18740, AT3G03550, AT5G13760, UGP1, GLX1, AT1G27700, AT2G40400,
AT1G28600, AT1G07170, AT2G21500, AT1G22170, MP, ABCG20, SHV3, KCS9, BETA-VPE, SCL1, AT1G19330, IQD23, DELTA-OAT, AT4G16550, AT4G31410, BGLU15, AT1G27190, AT2G45100, AT2G32090, AHG1, CSY2, AT5G54530, AT4G33625, WRKY15, AT1G09520,
HAI2, AT5G64030, AT3G63460, AT3G51670, AT5G17160, AT4G33905, LAP1, UBC27, AT1G71070, AT3G47800, AT1G31760, GA1, AT3G12977, AT5G12060, CSLG3, WNK4, WRKY38, ATMDAR2, MAG1, AT3G51660, GILP, AT2G41945, AT1G32337, AT1G30757, AT1G50450,
AT3G49744, AT1G77750, AT1G71950, AK-HSDH II, KLCR3, MIOX2, AT3G01830, AT5G10410, AT3G13670, AT3G27210, AT3G21330, FBH1, AT3G60110, AT5G06043, AT1G28250, AT5G15320, AT2G44830, AT2G38350, AT5G64735, COL9, FAB1C, ASN1, AT2G47485, GLY3, RARE1,
SNX1, TAS1B, AT2G38950, CLE6, AT5G45276, AT2G33510, AT5G62130, AT1G68400, AT3G57072, AT1G03960, EXPA10, CAM3, BBX19, AT1G17230, SETH3, AT1G80500, AT2G24990, AT5G40250, AT1G21050, OASA1, ARO3, AVP1, FLA8, AT4G36600, AT1G52600,
AT3G56480, AT2G33585, SIP4, AT4G19430, MSRB2, AT1G77890, TPS7, ABCB4, AT1G22600, AT5G16730, APS2, AT5G32450, sks17, GLCAK, TPR1, AT1G47530, AT1G72690, UGD3, ATCSA-1, AT1G64470, AT3G17770, MPK1, TPL, YAB3, AT5G39670,
ERF7, AT3G49160, GASA6, LPR2, AT1G77480, AT1G68620, AGK2, BBX21, AT4G26130, AT1G32410, TO2, LAF3, LBD41, SYN1, AT3G19085, AT2G39865, SCO3, QUL2, AGL24, MT1C, AT3G52285, RBL4, NAP, AT4G26380, AT5G18910,
LecRK-I.9, AT1G62050, HAT22, AT3G59580, AT1G20405, AT4G04560, AT2G32020, PLPB, PIP5K1, SRFR1, AT4G15590, AT3G13680, AT1G07690, AT1G06148, GolS2, ERDL6, UGT73B4, EXP3, AT3G13480, AT5G03050, AT4G33770, AT1G07500, PFA-DSP3, OBF5, NPR1,
MAPKKK18, LBD38, AT3G28850, AT1G76550, MES16, AT3G19508, MIR172a, GAUT15, SSE1, AT4G37080, MIR166a, KAN2, AT1G21940, AT1G76370, AT1G64618, AT5G08320, AT3G02280, HB-12, HDG1, CNI1, AT4G04925, AT3G16180, AT2G33840, AT2G34310, IAGLU,
UGT73B2, AT1G21070, MNP, TPK4, cycp3;1, AT1G75730, AT2G31985, 4CL1, SNF7.2, RS2Z32, BLOS2, AT5G05140, AT3G05910, AT1G16740, AT1G65830, UGE5, DRM3, NRT1:2, PATL1, AT2G32295, NYE1, emb2444, AT5G57650, AT3G50850, BBX13,
ALE2, AT2G31590, AT5G62720, iPGAM1, AT1G75388, AT1G27213, RLP1, AT4G33440, AT1G60060, ABCB1, AT1G15757, AT5G14790, AT1G17850, HSFA7A, NIMIN1, AFH1, AT2G34060, AT3G13950, PHO2, AT4G16447, AT4G31620, AT4G37520, AT1G76600, AT4G35750, AT1G01260,
DCP5, AT2G42300, AT1G79020, AT5G63520, EMB2247, AT3G60750, BCAT-2, ASB1, AT5G47180, NADP-ME4, AT3G23605, AT5G17847, HB51, AT3G52100, AT1G59910, PLP1, AT1G10745, AT1G19460, TUA1, KRP6, ERF104, AT5G53900, AT4G10080, AT3G19390, BSK3,
AT1G74130, MGP4, AT1G03180, GATA1, AT1G72210, AT3G19950, AT4G31050, AT3G60320, TT7, AT2G37220, TADA, AT3G50790, AT2G45850, AT4G08160, AT3G05810, HOL2, AT1G60590, AT5G13260, AT1G12230, AT4G24231, AT5G41050, AT5G17040, AT4G28330, AT5G44590, AT1G75510,
CYP709B2, TUB2, SEP4, BRG3, AT5G57710, AT5G13590, AT2G14255, AT4G14695, LP1, AT5G14550, AT3G50350, ACT11, AT1G15370, AT2G44820, AT5G39240, MYB26, UBC30, STZ, AT5G02180, AT1G79070, AT1G46192, AT1G68660, GATL10, MIR403, RD19,
AT5G59760, HSFA6B, AT4G31615, AT5G52882, AT4G26400, AT2G45910, AT5G19440, AT1G77400, BGLU17, AT1G11950, EMB2758, AT5G51845, ACHT5, LYM3, AT3G29240, THFS, CYP94B3, AT4G22730, PPa3, AT4G19950, CPR5, AT1G05950, HLS1, TRE1, RGLG2,
AT5G01200, AT1G68470, ATSPS4F, OXS2, AT5G24100, AT3G17120, ALY3, GA3OX3, NPR3, NTT1, AT4G31760, AT1G18680, CRK2, AGP1, AT5G57150, GlcNAc1pUT1, AT1G67856, AT3G23650, AT3G13510, WPP2, UGT76C2, SCPL34, AT2G41550, AT1G33260, AT1G13240,
ARF10, AT3G27040, TOC120, AOC3, AT1G28281, AT5G65030, AT1G09060, IQD1, AT1G20875, AT5G07360, SPL8, RWA4, CYP82C2, AT1G04280, AT4G32290, PRL, AT3G11420, AT5G35100, AT4G00580, AT1G31450, AT5G03660, AT4G32790, AT3G47490, AT4G12423, AT1G32860,
AT2G22080, AT3G47610, AT1G08270, STP7, AT4G03010, JAZ7, AT5G16250, AT1G01540, AT3G60080, MC8, AT5G08780, AT4G28360, AT4G14720, AT2G33350, PGLP2, AT3G27880, CXE5, AT1G22060, J11, AT1G77840, AT5G17460, EIN2, AT3G28940, AT1G05540, LPP3,
AT1G76580, AT1G70420, AT2G45685, AT1G31040, NET4A, CRK14, MBD10, AT1G31319, PYL7, TET3, AT1G69760, XDH2, AT1G79245, AT5G18470, AT1G23100, AT5G56310, MTO3, AT5G15845, AT1G58420, AT3G57790, AT3G56880, AT1G30820, AT5G27340, PRS2, BGLU6,
PYD1, AT1G73390, AT1G68390, EMB2759, AT1G73770, AT4G33130, LBD1, ARI8, AT4G10940, AT3G01300, FC2, JAG, AT1G01490, AT4G29780, EXO84B, AT5G26720, KNU, LOL2, AT1G03200, VDD, MIR160a, NUDT3, AT5G15581, AT5G57580, AT5G21940,
AT5G19095, AT1G13195, AT1G12380, AT3G55140, G-TMT, AT2G46810, AT1G34630, BCDH BETA1, AT1G64150, PRA1.G2, BRS1, AT5G54700, AT1G53380, PYL1, AT5G45310, KEA3, AT5G02220, AT3G62630, AT5G63370, AT4G28240, AT1G72940, APK, MIPS1, NLP7, AT5G42950,
AT3G46390, HR1, RGF5, NF-YB7, AT2G45040, SOT7, AT3G17850, RABA5a, DEG3, AT1G18990, AT3G32223, NAC048, BDG1, AT5G22920, SLO1, COAD, AT1G76250, FAF2, B70, AT1G15530, AT2G42690, BRX, KLCR2, AT1G56690, SAP18,
SDP1-LIKE, ORA47, AT3G46370, AT4G18220, KCO3, AT5G18403, MS1, HB22, AT4G15545, AT4G34555, TUB5, HB16, AT3G61680, FRI, AT3G13900, PUM21, AT5G42670, AT1G35560, AT2G28490, AT3G21320, AT1G13830, AT1G30755, FBH2, AT1G54890, PME2,
PDS1, AT1G76405, THY-1, AK-LYS1, MUB6, CGL1, AT5G06800, FKBP53, CESA2, AT5G01720, AT2G45161, MLO1, AT1G71980, AT3G49550, AT1G21400, AT5G49950, KCS13, AT2G16880, PRE1, BIN2, BCA4, AT5G59540, PIL2, AT5G09820, SUT4,
AT5G10946, RTV1, NUDT7, SYP61, AT4G17240, AT4G11680, AT1G57720, GSTU5, UGE3, FAB1, CALS1, AGP6, AT2G39260, SBP1, AT2G37950, AT3G53740, AT2G38410, AT2G47200, AT3G51050, CYP96A15, AT1G38140, LOX4, OBP4, AT5G11420, DXPS3,
AT1G14810, SAM1, ABO3, AT1G20180, AT2G30150, GIS, ARF6, AT1G33600, AT5G41620, AT3G03170, AT1G61910, EDA18, AT3G58690, AT1G69250, MAX2, PIF4, AT3G61763, AT1G71350, AT1G18010, AT5G50020, ARLA1D, AT1G72175, AT3G15520, ASG1, VND7,
LOL1, HYH, AT1G04780, iPGAM2, ELF3, AT1G02490, NRPD1A, GDH1, AT1G12990, AT1G69252, EDA34, DPE2, AT4G13000, CRT3, PUB13, AT3G03626, AT5G10560, RTL2, ERO2, AT1G74510, ORA59, AT4G37240, AFB2, AT4G01780, AT1G08340,
AT1G74300, HB25, AT1G33970, LPAT2, AT4G22770, AT5G09711, PHYA, AT4G26770, UBP15, Fes1B, NAC046, PUB23, AT1G19840, AT5G55040, AT1G68570, AT3G04590, AT5G32654, GAE6, UGP2, AT1G24270, APG8A, AT1G10660, AT4G27740, MYBC1, BEE3,
AT5G57960, AT1G19560, AT3G27330, CB5-E, AT2G47570, AT3G11280, CYCJ18, ILL6, BZIP49, AT3G19850, CBL1, BIM1, AT2G30480, AT5G54940, AT3G48510, AT5G09460, AT2G43120, AT4G30490, 3BETAHSD/D2, PUB12, AT5G18630, WRKY2, CST, AT2G42970, AT1G07280,
AT2G43320, NAC004, AT1G25390, AT5G58530, AT3G42556, IBR10, RECQSIM, AT1G49200, AT1G72160, AT5G47330, AT5G03100, AT2G40008, AT1G26730, AT4G23740, ADF5, AT2G35470, CTF2A, AT3G02840, ARFA1E, RAP74, AT5G19290, AT5G16567, SSI2, ING1, AT3G59765,
AT5G05180, PSAT1, AZG1, AT3G49930, AT1G79620, GGPS1, AT3G56080, SERAT2;1, AT4G01671, TAS1A, WRKY28, AT1G22110, LOG5, AT5G24990, ERF9, AT3G49270, AT4G14740, PIP5K9, AT5G21080, BTI1, RWA2, P5CR, SD1-29, AT1G19880, AT3G03770,
RBCS3B, AT2G36320, GRP-3, AT5G06980, PLDBETA1, scpl35, THA1, AT3G57450, AT5G41071, AT5G65470, BRU6, AOC4, AT4G27280, AT5G08630, AT3G13650, AT1G11660, MEA, NHX4, ALC, KCR1, NAC067, PME38, AT4G25170, PYL11, AT1G19190,
AT3G09000, AT4G40085, SK20, CM2, EXO, PAP2, ASP4, HXK1, NF-YA2, AT2G41640, PGM, MYB11, AT5G57700, AT1G18700, AT5G47660, RAC10, AT5G45650, AT3G24640, SRG3, AT1G70050, MES13, AT3G13800, PPOX, PFD3, MYB112,
NADP-ME2, TPPG, AT5G20181, AT4G13600, PIN3, AT3G53380, AT1G56660, CYP71B5, FAD2, AT5G62350, AT5G47600, AT1G25420, IRX14, AT2G20450, LHCB4.1, AT1G30030, SEC3A, WRKY29, AT5G41100, AT1G09250, GT18, AT4G40030, AT1G07210, AT1G30016, AT1G17410,
RLP24, NF-YA3, ECT6, AT5G24010, PER4, AS2, emb2184, AT2G28600, AT1G75580, AT5G02890, AT5G14495, CP5, BGAL3, PDIL2-3, A/N-InvA, UGT76E2, AT1G45688, RAP2.7, ABCB28, AT1G74840, TBL25, CCoAOMT1, AT1G16950, AT1G21830, AT1G27100,
RBP47A, AT1G77500, RBR1, AT1G15415, AT2G03010, FAD3, CAT6, CESA6, AT4G33660, AT5G49555, AT1G03220, AT5G18640, PIF3, XBAT33, EMB2757, FAS2, ATBETAFRUCT4, ADNT1, AT3G03990, ESP1, AT2G21780, pPLAIIIbeta, CLL1, ML1, AT2G42730,
COL2, RAD51B, HIK, AT1G35510, WSIP2, AT3G23060, AT1G08105, RGL3, GBF1, AT1G30340, AT2G44798, AT1G77885, DIS2, LOG7, AT1G77765, HXK2, AT5G03560, AT1G10417, GA2OX4, RPT5A, ERS2, IAA18, AT3G57010, ABCB19, PGLCT,
AT1G56210, AT4G03460, AT1G72600, AT1G14210, GATA12, BZS1, AT1G02620, AT1G35430, AT1G68360, AT4G33080, RGXT3, GPX6, AT1G05710, AT1G57610, MLO2, IMD1, AT1G79060, AT3G03870, GUN5, FAH1, AT1G67238, PDLP3, SMAP1, PYL10, CLV1,
HB33, AT5G04500, MT1A, AT5G07800, AT5G64180, HAM1, AT1G80280, AT5G56460, HCEF1, FAB1B, AT1G09580, AT4G23460, UBQ14, AT2G04795, AT5G11120, AT5G58620, AT3G57880, AT5G17660, AT3G63020, AT4G28290, TRP1, ARL2, AT5G06570, AT3G20260, AT5G05230
